CCDC116 (Homo sapiens): relations recorded in curated interaction databases

CCDC116 interacts with AKAP9 (IntAct/BioGRID) [PMID 32296183]; BEX3 (IntAct/BioGRID) [PMID 21516116, 25416956]; CARD10 (IntAct/BioGRID) [PMID 32296183]; CCDC85B (IntAct/BioGRID/HPRD) [PMID 16189514]; CDCA7L (IntAct/BioGRID) [PMID 32296183]; CEP20 (IntAct/BioGRID) [PMID 32296183]; CEP44 (IntAct/BioGRID) [PMID 21516116]; COG6 (IntAct/BioGRID) [PMID 32296183]; CSNK2A1 (IntAct/BioGRID) [PMID 32296183]; CTAG1A (IntAct/BioGRID) [PMID 32296183]; CTAG1B (IntAct/BioGRID) [PMID 32296183]; EPHA3 (IntAct/BioGRID) [PMID 35384245]; FAM9B (IntAct/BioGRID) [PMID 25416956]; GNL1 (IntAct/BioGRID) [PMID 28514442, 33961781]; GOLGA6L9 (IntAct/BioGRID) [PMID 32296183]; H1-5 (IntAct/BioGRID) [PMID 30021884]; HSF2BP (IntAct/BioGRID) [PMID 32296183]; IGFBP6 (IntAct/BioGRID) [PMID 32296183]; KRT31 (IntAct/BioGRID) [PMID 32296183]; KRT40 (IntAct/BioGRID) [PMID 32296183]; KRTAP4-12 (IntAct/BioGRID/HPRD) [PMID 16189514]; MDFI (IntAct/BioGRID/HPRD) [PMID 16189514, 25416956, 32296183]; MEIS3 (IntAct/BioGRID) [PMID 32296183]; MTUS2 (IntAct/BioGRID) [PMID 21516116, 25416956, 32296183]; NUTM1 (BioGRID) [PMID 32296183].
CCDC116 interacts with PAPSS1 (IntAct/BioGRID) [PMID 28514442, 33961781]; PKNOX2 (IntAct/BioGRID) [PMID 32296183]; PPP1R16A (IntAct/BioGRID) [PMID 32296183]; RASSF10 (IntAct/BioGRID) [PMID 32296183]; SLC2A4 (HPRD) [PMID 16396496]; TADA2A (IntAct/BioGRID) [PMID 32296183]; TFIP11 (IntAct/BioGRID) [PMID 25416956]; TRAF1 (IntAct/BioGRID) [PMID 21516116, 25416956, 31515488, 32296183]; USHBP1 (IntAct/BioGRID) [PMID 25416956, 32296183]; ZMYND12 (IntAct/BioGRID) [PMID 32296183]; ZNF655 (IntAct/BioGRID) [PMID 32296183].